Organism: Gallus gallus
Source: Gene Ontology annotations
Aspect: biological process
Evidence codes: IBA biological aspect of ancestor; IEA electronic annotation; ISS sequence or structural similarity

Genes annotated directly (2):
- CDC73 (cell division cycle 73): involved in, IEA; ISS
- WDR61 (WD repeat domain 61): involved in, IEA; ISS

Genes annotated directly: involved in, IEA (19):
- ELL2
- TCEA2
- PAF1 (PAF1 homolog, Paf1/RNA polymerase II complex component)
- ELOB (elongin B)
- ADRM1 (adhesion regulating molecule 1)
- GTF2F2 (general transcription factor IIF subunit 2)
- TCEA1
- LOC421892
- RAD54L2 (RAD54-like 2 (S. cerevisiae))
- TCEB3
- ELL
- POLR2L (RNA polymerase II subunit L)
- POLR2F (RNA polymerase II subunit F)
- RTF1 (RTF1 homolog, Paf1/RNA polymerase II complex component)
- SETD2 (SET domain containing 2)
- POLR2C (RNA polymerase II subunit C)
- ENY2 (ENY2, transcription and export complex 2 subunit)
- A0A8V0ZKV7
- POLR2E (RNA polymerase II subunit E)

Genes annotated directly: involved in, IBA (4):
- PCID2 (PCI domain containing 2)
- ELOF1 (elongation factor 1 homolog)
- TCEANC
- TCEANC2

Genes annotated directly: involved in, IBA; IEA (5):
CDK9 CTR9 SUPT4H1 SUPT5H SUPT6H

Genes annotated directly: involved in, IEA; IBA (4):
EAF1, EAF2, LEO1, TCEA3

Further genes annotated to more specific terms (8):
- BRD2 (bromodomain containing 2)
- BRD3 (bromodomain containing 3)
- GLYR1 (glyoxylate reductase 1 homolog)
- HIRA (histone cell cycle regulator)
- IWS1 (IWS1, SUPT6H interacting protein)
- POLR2I (RNA polymerase II subunit I)
- SART3 (squamous cell carcinoma antigen recognized by T-cells 3)
- SSRP1 (structure specific recognition protein 1)

GO term: transcription elongation by RNA polymerase II
The extension of an RNA molecule after transcription pausing and promoter clearance at an RNA polymerase II promoter by the addition of ribonucleotides catalyzed by RNA polymerase II.
Identifier: GO:0006368
Synonyms: RNA elongation from Pol II promoter; transcription elongation by RNA polymerase II promoter; transcription elongation from RNA polymerase II promoter
Parent terms: is a DNA-templated transcription elongation; part of transcription by RNA polymerase II
Child terms with annotated genes: maintenance of transcriptional fidelity during transcription elongation by RNA polymerase II (1); transcription elongation-coupled chromatin remodeling (10)
